Organism: Danio rerio
Source: Gene Ontology annotations
Aspect: cellular component
Further genes annotated only to more specific terms: 582
Evidence codes: IEA electronic annotation

Genes annotated directly (1):
- atl1 (atlastin GTPase 1): located in, IEA

GO term: endoplasmic reticulum subcompartment
A distinct region of the endoplasmic reticulum.
Identifier: GO:0098827
Parent terms: is a organelle subcompartment; part of endoplasmic reticulum
Child terms with annotated genes: endoplasmic reticulum membrane (579); terminal cisterna (2); endoplasmic reticulum tubular network (8)
